Set: OVARIAN CANCER
Species: Homo sapiens
Database: Enrichr library ClinVar 2025
Set type: genes associated with a disease
Resource: https://www.ncbi.nlm.nih.gov/clinvar/

Genes (39):
- AKT1 (AKT serine/threonine kinase 1)
- ALK (ALK receptor tyrosine kinase)
- AREG (amphiregulin)
- ATM (ATM serine/threonine kinase)
- BARD1 (BRCA1 associated RING domain 1)
- BLM (BLM RecQ like helicase)
- BRCA1 (BRCA1 DNA repair associated)
- BRCA2 (BRCA2 DNA repair associated)
- BRIP1 (BRCA1 interacting DNA helicase 1)
- DICER1 (dicer 1, ribonuclease III)
- EGFR (epidermal growth factor receptor)
- ELAC2 (elaC ribonuclease Z 2)
- ERBB2 (erb-b2 receptor tyrosine kinase 2)
- ERCC2 (ERCC excision repair 2, TFIIH core complex helicase subunit)
- ERCC4 (ERCC excision repair 4, endonuclease catalytic subunit)
- EXT1 (exostosin glycosyltransferase 1)
- EXT2 (exostosin glycosyltransferase 2)
- FANCA (FA complementation group A)
- FANCD2 (FA complementation group D2)
- FANCE (FA complementation group E)
- FANCF (FA complementation group F)
- FLCN (folliculin)
- FZR1 (fizzy and cell division cycle 20 related 1)
- GPC3 (glypican 3)
- HNF1A (HNF1 homeobox A)
- MUTYH (mutY DNA glycosylase)
- PALB2 (partner and localizer of BRCA2)
- PDGFRA (platelet derived growth factor receptor alpha)
- PMS2 (PMS1 homolog 2, mismatch repair system component)
- PRKN (parkin RBR E3 ubiquitin protein ligase)
- PROC (protein C, inactivator of coagulation factors Va and VIIIa)
- PTCH1 (patched 1)
- RB1 (RB transcriptional corepressor 1)
- RECQL4 (RecQ like helicase 4)
- RET (ret proto-oncogene)
- TSC1 (TSC complex subunit 1)
- TSC2 (TSC complex subunit 2)
- TSHR (thyroid stimulating hormone receptor)
- VHL (von Hippel-Lindau tumor suppressor)
